Organism: Bos taurus
Source: Gene Ontology annotations
Aspect: molecular function
Evidence codes: IBA biological aspect of ancestor; IEA electronic annotation

Genes annotated directly (1):
- SARDH: enables, IEA; IBA

GO term: sarcosine dehydrogenase activity
Catalysis of the reaction: sarcosine + H2O + electron-transfer flavoprotein = glycine + formaldehyde + reduced electron-transfer flavoprotein.
Identifier: GO:0008480
Parent terms: is a oxidoreductase activity, acting on the CH-NH group of donors, flavin as acceptor
